Phenotype: taurodontia
Species: Mus musculus
Database: Mouse Genome Informatics, Mammalian Phenotype annotations of single-gene genotypes
Description: a developmental anomaly involving molar teeth, whereby the body of the tooth and pulp chamber is enlarged vertically at the expense of the roots and the root canal length; characteristic features include an enlarged pulp chamber, absence of the usual constriction at the cemento-enamel junction, and apical shift of the pulp chamber floor and furcation area down the root
Identifier: MP:0030496
Synonyms: taurodont; taurodontism
Parent terms: is a abnormal molar morphology; is a abnormal dental pulp morphology

Genes whose perturbation gives this phenotype (1):
- Wnt10a (WNT family member 10A): Wnt10a<tm1.1(KOMP)Vlcg>/Wnt10a<tm1.1(KOMP)Vlcg> PMID:25629078
